Organism: Homo sapiens
Source: Harmonizome dataset InterPro Predicted Protein Domain Annotations
Set type: protein domain
Association: protein-protein domain associations by sequence similarity to domain signatures
Measurement: association by computational motif search

Genes (27):
IDI1, NUDT8, NUDT4, NUDT9, MUTYH, NUDT13, NUDT3, NUDT5, NUDT21, NUDT16, TRPM2, NUDT6, NUDT14, NUDT16L1, NUDT19, IDI2, NUDT18, NUDT17, NUDT2, MRPL46, NUDT12, DCP2, NUDT1, NUDT15, NUDT10,
NUDT7, NUDT11

Gene set: NUDIX hydrolase domain-like
Link: https://www.ebi.ac.uk/interpro/entry/IPR015797
